# Medication thyroxine product 20003 1140884516

Organism: Homo sapiens
Source: Enrichr library UK Biobank GWAS v1
Set type: genes mapped to variants associated with a trait
Resource: https://www.ukbiobank.ac.uk/tag/gwas/

Genes (21):
- ARID5B (AT-rich interaction domain 5B)
- C6orf15 (chromosome 6 open reading frame 15)
- COL11A2 (collagen type XI alpha 2 chain)
- CTLA4 (cytotoxic T-lymphocyte associated protein 4)
- FIG4 (FIG4 phosphoinositide 5-phosphatase)
- FOXE1 (forkhead box E1)
- HLA-DQA1 (major histocompatibility complex, class II, DQ alpha 1)
- HLA-DQB1 (major histocompatibility complex, class II, DQ beta 1)
- LPP (LIM domain containing preferred translocation partner in lipoma)
- MAS1L (MAS1 proto-oncogene like, G protein-coupled receptor)
- NAA25 (N-alpha-acetyltransferase 25, NatB auxiliary subunit)
- NR3C2 (nuclear receptor subfamily 3 group C member 2)
- OR13F1 (olfactory receptor family 13 subfamily F member 1)
- PSORS1C1 (psoriasis susceptibility 1 candidate 1)
- PTPN22 (protein tyrosine phosphatase non-receptor type 22)
- RPP21 (ribonuclease P subunit p21)
- SCAND3 (SCAN domain containing 3)
- SH2B3 (SH2B adaptor protein 3)
- STAT4 (signal transducer and activator of transcription 4)
- TNXB (tenascin XB)
- VAV3 (vav guanine nucleotide exchange factor 3)
